# Weaver Johnson syndrome

Organism: Homo sapiens
Source: Enrichr library Rare Diseases AutoRIF Gene Lists
Set type: genes associated with a disease
Resource: https://amp.pharm.mssm.edu/geneshot/

Genes (11):
POLI, PTGS2, HP, PTS, LARS1, KY, EZH2, MOS, EDN1, EDN3, EDNRA
